PMC5039670 F3
Homo sapiens, Enrichr library PFOCR Pathways 2023

Study: PMC5039670
Set type: genes read from a pathway figure of a published paper
Resource: https://pfocr.wikipathways.org/

Genes (22):
- IFNG (interferon gamma)
- BMPR2 (bone morphogenetic protein receptor type 2)
- SMAD6 (SMAD family member 6)
- SMAD4 (SMAD family member 4)
- SP1 (Sp1 transcription factor)
- ROCK1 (Rho associated coiled-coil containing protein kinase 1)
- DAXX (death domain associated protein)
- RBX1-PS
- SMAD2 (SMAD family member 2)
- SKP1 (S-phase kinase associated protein 1)
- SMURF2 (SMAD specific E3 ubiquitin protein ligase 2)
- PITX2 (paired like homeodomain 2)
- SMAD3 (SMAD family member 3)
- FST (follistatin)
- NODAL (nodal growth differentiation factor)
- SMURF1 (SMAD specific E3 ubiquitin protein ligase 1)
- THBS1 (thrombospondin 1)
- SMAD5 (SMAD family member 5)
- BAMBI (BMP and activin membrane bound inhibitor)
- SMAD7 (SMAD family member 7)
- E2F4 (E2F transcription factor 4)
- RBX1 (ring-box 1)
